Mllt6
Mus musculus, miEAA, miRTarBase mature

microRNAs (3):
- mmu-miR-181a-5p
- mmu-miR-223-3p
- mmu-miR-7b-5p
